intestinal mucosa
Danio rerio, FishEnrichr library Anatomy GeneRIF Predicted zscore

Set type: genes predicted for the term from their co-expression with genes already linked to it

Genes (46):
a2m2e, angptl2b, anxa4, apoa1a, bhmt, cd2ap, cd36, cdo1, cfl1l, col12a1a, col4a5, col4a6, dlx3b, dusp6, enc3, erbb2, erbb3a, fabp2, gpx4a, ihha, ism1, itga8, itgb1a, jag1b, jupa,
lama5, lrp5, lum, met, mmp2, myo1b, myo1cb, myo5b, net1, notch3, ntn2, plxnb2a.1, rbp4, slc26a2, slc2a2, sparc, tfap2c, tgfb3, tp63, ttpa, yap1
